GO term: neural crest cell fate commitment
Species: Sus scrofa
Database: Gene Ontology annotations
Description: The process in which a cell becomes committed to become a neural crest cell.
Identifier: GO:0014034
Parent terms: is a stem cell fate commitment; part of neural crest formation; part of neural crest cell differentiation
Child terms with annotated genes: neural crest cell fate specification (2)
Aspect: biological process
Evidence codes: IEA electronic annotation

Genes annotated directly (2):
- EDNRA (endothelin receptor type A): involved in, IEA
- EDN1 (endothelin 1): involved in, IEA

Further genes annotated to more specific terms (2):
- SOX9 (SRY-box transcription factor 9)
- GSC (goosecoid homeobox)
